Organism: Homo sapiens
Source: Harmonizome dataset Reactome Pathways 2024
Set type: pathway
Association: protein-pathway associations from curated pathways
Measurement: association by literature curation

Genes (1452):
A4GNT, AAAS, ABRAXAS1, ABRAXAS2, ACTB, ACTL6A, ACTR10, ACTR1A, ACTR5, ACTR8, ADAM10, ADAMTS1, ADAMTS10, ADAMTS12, ADAMTS13, ADAMTS14, ADAMTS15, ADAMTS16, ADAMTS17, ADAMTS18, ADAMTS19, ADAMTS2, ADAMTS20, ADAMTS3, ADAMTS4,
ADAMTS5, ADAMTS6, ADAMTS7, ADAMTS8, ADAMTS9, ADAMTSL1, ADAMTSL2, ADAMTSL3, ADAMTSL4, ADAMTSL5, ADRB2, ADRM1, AFP, AGBL1, AGBL2, AGBL3, AGBL4, AGBL5, AGTPBP1, AHSG, ALB, ALG1, ALG10, ALG10B, ALG11,
ALG12, ALG13, ALG14, ALG2, ALG3, ALG5, ALG6, ALG8, ALG9, ALPG, ALPI, ALPL, AMBN, AMDHD2, AMELX, AMER1, AMFR, AMTN, ANK1, ANK2, ANK3, ANKRD28, ANKRD9, ANO8, APC,
APLP2, APOA1, APOA2, APOA5, APOB, APOE, APOL1, APP, AR, ARCN1, AREG, ARF1, ARF3, ARF4, ARF5, ARFGAP1, ARFGAP2, ARFGAP3, ARRB1, ARRB2, ARSA, ARSB, ARSD, ARSF, ARSG,
ARSH, ARSI, ARSJ, ARSK, ARSL, ART3, ART4, ASB1, ASB10, ASB11, ASB12, ASB13, ASB14, ASB15, ASB16, ASB17, ASB18, ASB2, ASB3, ASB4, ASB5, ASB6, ASB7, ASB8, ASB9,
ASGR1, ASGR2, ASPH, ASXL1, ASXL2, ATXN3, ATXN3L, ATXN7, AURKA, AURKB, AXIN1, AXIN2, B3GALNT2, B3GLCT, B3GNT2, B3GNT3, B3GNT4, B3GNT5, B3GNT6, B3GNT7, B3GNT8, B3GNT9, B4GALNT2, B4GALT1, B4GALT2,
B4GALT3, B4GALT4, B4GALT5, B4GALT6, B4GAT1, BABAM1, BABAM2, BAP1, BARD1, BCL10, BECN1, BET1, BET1L, BGLAP, BIRC2, BIRC3, BIRC5, BLM, BMI1, BMP15, BMP4, BPIFB2, BRCA1, BRCC3, BST1,
BTBD1, BTBD6, BTRC, C1GALT1, C1GALT1C1, C3, C4A, CALM1, CALR, CALU, CAMKMT, CAND1, CANX, CAPZA1, CAPZA2, CAPZA3, CAPZB, CASP8AP2, CBX2, CBX4, CBX5, CBX8, CCDC22, CCDC8, CCN1,
CCNA1, CCNA2, CCNF, CCP110, CD109, CD52, CD55, CD59, CDC20, CDC25A, CDC34, CDC73, CDCA8, CDH2, CDK1, CDKN1A, CDKN2A, CEACAM5, CEACAM7, CETN2, CFP, CFTR, CGA, CHD3, CHGB,
CHM, CHML, CHRDL1, CHST10, CHST4, CHST8, CISH, CKAP4, CLSPN, CMAS, CNIH1, CNIH2, CNIH3, CNTN3, CNTN4, CNTN5, COG1, COG2, COG3, COG4, COG5, COG6, COG7, COG8, COL7A1,
COMMD1, COMMD10, COMMD2, COMMD3, COMMD4, COMMD5, COMMD6, COMMD7, COMMD8, COMMD9, COP1, COPA, COPB1, COPB2, COPE, COPG1, COPG2, COPS2, COPS3, COPS4, COPS5, COPS6, COPS7A, COPS7B, COPS8,
COPZ1, COPZ2, CP, CPM, CREBBP, CSF1, CSNK1D, CST3, CTBP1, CTR9, CTSA, CTSC, CTSZ, CUL1, CUL2, CUL3, CUL4A, CUL4B, CUL5, CUL7, CUL9, CYLD, DAD1, DAG1, DAXX,
DBT, DCAF10, DCAF11, DCAF13, DCAF16, DCAF17, DCAF4, DCAF5, DCAF6, DCAF7, DCAF8, DCTN1, DCTN2, DCTN3, DCTN4, DCTN5, DCTN6, DCUN1D1, DCUN1D2, DCUN1D3, DCUN1D4, DCUN1D5, DDA1, DDB1, DDB2,
DDOST, DDX17, DDX5, DERL1, DERL2, DHDDS, DHPS, DLAT, DLST, DMP1, DNAJC24, DNAJC3, DNMT1, DNMT3A, DNMT3B, DOHH, DOLK, DOLPP1, DPAGT1, DPH1, DPH2, DPH3, DPH5, DPH6, DPH7,
DPM1, DPM2, DPM3, DPP3, DRG1, DRG2, DTL, DYNC1H1, DYNC1I1, DYNC1I2, DYNC1LI1, DYNC1LI2, DYNLL1, DYNLL2, EDEM1, EDEM2, EDEM3, EEF1A1, EEF1AKMT1, EEF1AKMT2, EEF2, EEF2KMT, EID3, EIF2AK2, EIF5A,
EIF5A2, ELOB, ELOC, ENAM, ENGASE, EP300, ERCC8, ESR1, ETF1, ETFB, ETFBKMT, EVA1A, F10, F2, F5, F7, F8, F9, FAM20A, FAM20C, FBN1, FBXL12, FBXL13, FBXL14, FBXL15,
FBXL16, FBXL18, FBXL19, FBXL20, FBXL22, FBXL3, FBXL4, FBXL5, FBXL7, FBXL8, FBXO10, FBXO11, FBXO15, FBXO17, FBXO2, FBXO21, FBXO22, FBXO27, FBXO30, FBXO31, FBXO32, FBXO4, FBXO40, FBXO41, FBXO44,
FBXO6, FBXO7, FBXO9, FBXW10, FBXW11, FBXW12, FBXW2, FBXW4, FBXW5, FBXW7, FBXW8, FBXW9, FCGR3B, FCSK, FDX1, FEM1A, FEM1B, FEM1C, FGA, FGF23, FGG, FKBP8, FN1, FN3K, FN3KRP,
FOLR1, FOLR2, FOXK1, FOXK2, FOXL2, FOXO4, FPGT, FSTL1, FSTL3, FUCA1, FUCA2, FUOM, FURIN, FUT3, FUT8, GALNT1, GALNT10, GALNT11, GALNT12, GALNT13, GALNT14, GALNT15, GALNT16, GALNT17, GALNT18,
GALNT2, GALNT3, GALNT4, GALNT5, GALNT6, GALNT7, GALNT8, GALNT9, GALNTL5, GALNTL6, GAN, GANAB, GAS6, GATA3, GBF1, GCNT1, GCNT3, GCNT4, GCNT7, GCSH, GFPT1, GFPT2, GFUS, GGCX, GLB1,
GMDS, GMPPA, GMPPB, GNE, GNPNAT1, GOLGA2, GOLGB1, GOLM1, GORASP1, GOSR1, GOSR2, GP2, GPAA1, GPC3, GPIHBP1, GPLD1, GPS1, GRIA1, H2AC1, H2AC11, H2AC12, H2AC14, H2AC18, H2AC20, H2AC21,
H2AC25, H2AC4, H2AC6, H2AC7, H2BC1, H2BC11, H2BC12, H2BC13, H2BC14, H2BC15, H2BC17, H2BC18, H2BC21, H2BC26, H2BC3, H2BC4, H2BC5, H2BC9, H4C1, HCFC1, HDAC1, HDAC2, HDAC4, HDAC7, HERC2,
HGS, HIC1, HIF1A, HIF3A, HIPK2, HK1, HLA-A, HLA-B, HLTF, HNRNPC, HNRNPK, HRC, HSP90B1, HSPA8, ICMT, IDE, IFIH1, IGFBP1, IGFBP3, IGFBP4, IGFBP5, IGFBP7, IKBKE, IKBKG, IL33,
IL6, INCENP, ING2, INO80, INO80B, INO80C, INO80D, INO80E, INS, ITIH2, IZUMO1R, JMJD4, JMJD6, JMJD7, JOSD1, JOSD2, KAT2A, KAT2B, KBTBD13, KBTBD6, KBTBD7, KBTBD8, KCTD6, KCTD7, KDELR1,
KDELR2, KDELR3, KDM1B, KDM8, KEAP1, KIN, KLHL11, KLHL13, KLHL2, KLHL20, KLHL21, KLHL22, KLHL25, KLHL3, KLHL41, KLHL42, KLHL5, KLHL9, KNG1, KTN1, L3MBTL2, LAMB1, LAMB2, LAMC1, LARGE1,
LARGE2, LEO1, LGALS1, LHB, LIAS, LIPT1, LIPT2, LMAN1, LMAN1L, LMAN2, LMAN2L, LMO7, LRR1, LRRC41, LRRC49, LSAMP, LTBP1, LY6D, LY6E, LY6G6C, LY6G6D, LY6H, LY6K, LYPD1, LYPD2,
LYPD3, LYPD4, LYPD5, LYPD6B, LYPD8, MAGT1, MAN1A1, MAN1A2, MAN1B1, MAN1C1, MAN2A1, MAN2A2, MANEA, MAP3K7, MARCHF6, MAT2B, MATN3, MAVS, MBD1, MBD5, MBD6, MBTPS1, MCFD2, MCRS1, MDC1,
MDGA1, MDGA2, MDM2, MDM4, MELTF, MEN1, MEPE, METTL21A, METTL22, MFGE8, MGAT1, MGAT2, MGAT3, MGAT4A, MGAT4B, MGAT4C, MGAT5, MIA2, MIA3, MITF, MLEC, MOGS, MPDU1, MPI, MRTFA,
MSLN, MTA1, MUC1, MUC12, MUC13, MUC15, MUC16, MUC17, MUC19, MUC2, MUC20, MUC21, MUC3A, MUC3B, MUC4, MUC5AC, MUC5B, MUC6, MUC7, MUCL1, MUL1, MVD, MXRA8, MYC, MYSM1,
NAE1, NAGK, NANP, NANS, NAPA, NAPB, NAPG, NCOA1, NCOA2, NCOR2, NDC1, NDUFAB1, NEDD8, NEGR1, NEU1, NEU2, NEU3, NEU4, NEURL2, NFE2L2, NFKB2, NFKBIA, NFRKB, NFU1, NGLY1,
NICN1, NLRP3, NOD1, NOD2, NOP58, NOTUM, NPL, NPLOC4, NPM1, NR1H2, NR1H3, NR1H4, NR1I2, NR2C1, NR3C1, NR3C2, NR4A2, NR5A1, NR5A2, NRIP1, NRN1, NRN1L, NSF, NSMCE1, NSMCE2,
NSMCE3, NSMCE4A, NTM, NTNG1, NTNG2, NUB1, NUCB1, NUDT14, NUP107, NUP133, NUP153, NUP155, NUP160, NUP188, NUP205, NUP210, NUP214, NUP35, NUP37, NUP42, NUP43, NUP50, NUP54, NUP58, NUP62,
NUP85, NUP88, NUP93, NUP98, NUS1, OBSL1, OGFOD1, OGT, OPCML, OS9, OTOA, OTUB1, OTUB2, OTUD3, OTUD5, OTUD7A, OTUD7B, OTULIN, P4HB, PAAF1, PAF1, PALB2, PARK7, PARP1, PCGF2,
PCNA, PCSK9, PDIA3, PDIA6, PENK, PEX10, PEX12, PEX13, PEX14, PEX2, PEX5, PGAP1, PGM3, PGR, PGS1, PHC1, PHC2, PHC3, PIAS1, PIAS2, PIAS3, PIAS4, PIGA, PIGB, PIGC,
PIGF, PIGG, PIGH, PIGK, PIGL, PIGM, PIGN, PIGO, PIGP, PIGQ, PIGS, PIGT, PIGU, PIGV, PIGW, PIGX, PIGY, PIGZ, PLAUR, PLET1, PML, PMM1, PMM2, PNPLA2, POFUT2,
POLB, POM121, POM121C, POMGNT1, POMGNT2, POMK, POMP, POMT1, POMT2, PPARA, PPARG, PPARGC1A, PPP6C, PPP6R1, PPP6R3, PREB, PRKCSH, PRKDC, PRKN, PRMT3, PRND, PROC, PROS1, PROZ, PRSS21,
PRSS23, PRSS41, PSCA, PSMA1, PSMA2, PSMA3, PSMA4, PSMA5, PSMA6, PSMA7, PSMA8, PSMB1, PSMB10, PSMB11, PSMB2, PSMB3, PSMB4, PSMB5, PSMB6, PSMB7, PSMB8, PSMB9, PSMC1, PSMC2, PSMC3,
PSMC4, PSMC5, PSMC6, PSMD1, PSMD10, PSMD11, PSMD12, PSMD13, PSMD14, PSMD2, PSMD3, PSMD4, PSMD5, PSMD6, PSMD7, PSMD8, PSMD9, PSME1, PSME2, PSME3, PSME4, PSMF1, PSMG1, PSMG2, PSMG3,
PSMG4, PTEN, PTP4A2, PTRH2, PUM2, QSOX1, QTGAL, RAB10, RAB11A, RAB11B, RAB12, RAB13, RAB14, RAB15, RAB17, RAB18, RAB19, RAB1A, RAB1B, RAB20, RAB21, RAB22A, RAB23, RAB24, RAB25,
RAB26, RAB27A, RAB27B, RAB29, RAB2A, RAB2B, RAB30, RAB31, RAB32, RAB33A, RAB33B, RAB34, RAB35, RAB36, RAB37, RAB38, RAB39A, RAB39B, RAB3A, RAB3B, RAB3C, RAB3D, RAB40A, RAB40B, RAB40C,
RAB41, RAB42, RAB43, RAB44, RAB4A, RAB4B, RAB5A, RAB5B, RAB5C, RAB6A, RAB6B, RAB7A, RAB7B, RAB8A, RAB8B, RAB9A, RAB9B, RABGGTA, RABGGTB, RAD18, RAD21, RAD23A, RAD23B, RAD52, RAE1,
RAET1G, RAET1L, RANBP2, RANGAP1, RARA, RBBP5, RBBP7, RBX1, RCCD1, RCE1, RCN1, RECK, RELA, RENBP, RFT1, RHOA, RHOT1, RIGI, RING1, RIOX1, RIOX2, RIPK1, RIPK2, RNF103, RNF123,
RNF128, RNF135, RNF139, RNF144A, RNF146, RNF152, RNF168, RNF181, RNF185, RNF2, RNF20, RNF40, RNF5, RNF7, RORA, RPA1, RPL27A, RPL8, RPN1, RPN2, RPS2, RPS23, RPS27A, RPS6, RRAGA,
RTF1, RTN4RL1, RTN4RL2, RUVBL1, RWDD1, RWDD3, RXRA, SAE1, SAFB, SAR1B, SATB1, SATB2, SBSPON, SCFD1, SCG2, SCG3, SCMH1, SDC2, SEC13, SEC16A, SEC16B, SEC22A, SEC22B, SEC22C, SEC23A,
SEC23IP, SEC24A, SEC24B, SEC24C, SEC24D, SEC31A, SEC31B, SEH1L, SEL1L, SELENOS, SEM1, SEMA5A, SEMA5B, SENP1, SENP2, SENP5, SENP8, SERPINA1, SERPINA10, SERPINC1, SERPIND1, SHISA5, SHPRH, SIAH2, SIN3A,
SKIC8, SKP1, SKP2, SLC17A5, SLC35A1, SLC35C1, SMAD1, SMAD2, SMAD3, SMAD4, SMAD7, SMC1A, SMC3, SMC5, SMC6, SMURF2, SNX3, SOCS2, SOCS3, SOCS5, SOCS6, SP100, SP3, SPACA4, SPARCL1,
SPON1, SPON2, SPP1, SPP2, SPRN, SPSB1, SPSB2, SPSB3, SPSB4, SPTA1, SPTAN1, SPTB, SPTBN1, SPTBN2, SPTBN4, SPTBN5, SQSTM1, SRD5A3, ST3GAL1, ST3GAL2, ST3GAL3, ST3GAL4, ST3GAL5, ST3GAL6, ST6GAL1,
ST6GAL2, ST6GALNAC1, ST6GALNAC2, ST6GALNAC3, ST6GALNAC4, ST6GALNAC5, ST6GALNAC6, ST8SIA1, ST8SIA2, ST8SIA3, ST8SIA4, ST8SIA5, ST8SIA6, STAG1, STAG2, STAM, STAM2, STAMBP, STAMBPL1, STC2, STS, STT3A, STX17, STX5, SUDS3,
SUMF1, SUMF2, SUMO1, SUMO2, SUMO3, SUZ12, SVBP, SYVN1, TAB1, TADA2B, TADA3, TAF10, TAF9B, TBC1D20, TDG, TECTA, TECTB, TEX101, TF, TFAP2A, TFAP2B, TFAP2C, TFG, TFPT, TGFA,
TGFB1, TGFBR1, TGFBR2, TGOLN2, THBS1, THBS2, THRA, THRB, THSD1, THSD4, THSD7A, THSD7B, THY1, TIMP1, TMED10, TMED2, TMED3, TMED7, TMED9, TMEM115, TMEM129, TMEM132A, TNC, TNFAIP3, TNIP1,
TNIP2, TNIP3, TNKS, TNKS2, TOMM20, TOMM70, TOP1, TOP2A, TOP2B, TOPORS, TP53, TP53BP1, TPGS2, TPR, TPST1, TPST2, TRAF2, TRAF3, TRAF6, TRAPPC1, TRAPPC10, TRAPPC2, TRAPPC2L, TRAPPC3, TRAPPC4,
TRAPPC5, TRAPPC6A, TRAPPC6B, TRAPPC9, TRIM13, TRIM25, TRIM27, TRIM28, TRIM4, TRRAP, TTL, TTLL1, TTLL10, TTLL11, TTLL12, TTLL13, TTLL2, TTLL3, TTLL4, TTLL5, TTLL6, TTLL7, TTLL8, TTLL9, TUBA1A,
TUBA1B, TUBA1C, TUBA3C, TUBA3E, TUBA4A, TUBA4B, TUBA8, TUBAL3, TUBB1, TUBB2A, TUBB2B, TUBB3, TUBB4A, TUBB4B, TUBB6, TUBB8, TUBB8B, TULP4, TUSC3, U2AF2, UAP1, UBA1, UBA2, UBA3, UBA52,
UBA6, UBB, UBC, UBD, UBE2A, UBE2B, UBE2C, UBE2D1, UBE2D2, UBE2D3, UBE2E1, UBE2E3, UBE2F, UBE2G1, UBE2G2, UBE2H, UBE2I, UBE2J2, UBE2K, UBE2L3, UBE2M, UBE2N, UBE2Q2, UBE2R2, UBE2S,
UBE2T, UBE2V2, UBE2W, UBE2Z, UBXN1, UCHL1, UCHL3, UCHL5, UFD1, UGGT1, UGGT2, UHRF2, UIMC1, ULBP2, UMOD, USO1, USP10, USP11, USP12, USP13, USP14, USP16, USP17L1, USP17L10, USP17L11,
USP17L12, USP17L13, USP17L15, USP17L17, USP17L18, USP17L19, USP17L2, USP17L20, USP17L21, USP17L22, USP17L24, USP17L3, USP17L4, USP17L5, USP17L8, USP18, USP19, USP2, USP20, USP21, USP22, USP24, USP25, USP26, USP28,
USP3, USP30, USP33, USP34, USP37, USP4, USP42, USP44, USP47, USP48, USP49, USP5, USP7, USP8, USP9X, VASH1, VASH2, VCAN, VCP, VCPIP1, VCPKMT, VDAC1, VDAC2, VDAC3, VDR,
VGF, VHL, VNN1, VNN2, VWA1, WAC, WDR20, WDR48, WDR5, WDTC1, WFS1, WIPF1, WRN, WSB1, WSB2, XPC, XPNPEP2, XRCC4, YKT6, YOD1, YY1, ZBED1, ZBTB16, ZBTB35, ZC3H15,
ZNF350, ZRANB1

Gene list: Post-translational protein modification
The process of covalently altering one or more amino acids in a protein after the protein has been completely translated and released from the ribosome. (Gene Ontology, GO_0043687)
Link: https://reactome.org/PathwayBrowser/#/R-HSA-597592
